Disease: abdominal obesity-metabolic syndrome
Species: Rattus norvegicus
Database: Rat Genome Database disease ontology annotations
Description: A syndrome that is characterized by abdominal obesity, blood lipid disorders, inflammation, insulin resistance or full-blown diabetes, and increased risk of developing cardiovascular disease.
Identifier: DOID:0060611
Parent terms: is a autosomal dominant disease; is a Metabolic Syndrome; is a Abdominal Obesity
Child terms with annotated genes: abdominal obesity-metabolic syndrome 3 (1); abdominal obesity-metabolic syndrome 4 (1); abdominal obesity-metabolic syndrome 1 (10)
Evidence codes: IEP expression pattern; ISO sequence orthology; ISS sequence or structural similarity

Genes annotated directly (2):
- Ppargc1a (PPARG coactivator 1 alpha): IEP PMID:23320128
- Ppara (peroxisome proliferator activated receptor alpha): ISO from CTD PMID:15309680

Genes annotated directly: ISS from MouseDO (9):
- Gucy2c (guanylate cyclase 2C)
- Neil1 (nei-like DNA glycosylase 1)
- Ctf1 (cardiotrophin 1)
- Lep (leptin)
- Sirt3 (sirtuin 3)
- Pparg (peroxisome proliferator-activated receptor gamma)
- Prkci (protein kinase C, iota)
- Slc2a9 (solute carrier family 2 member 9)
- Acsm3 (acyl-CoA synthetase medium-chain family member 3)

Further genes annotated to more specific terms (11):
Bax, Tlr2, Lpl, Mttp, Tp53inp1, Bcl2, Fas, Cela2a, Fadd, Dyrk1b, Atp2a2
